NONHSAG030479
Homo sapiens, miEAA, NPInter mature

microRNAs (6):
hsa-miR-299-3p, hsa-miR-431-5p, hsa-miR-452-3p, hsa-miR-4676-3p, hsa-miR-493-5p, hsa-miR-892c-3p
